HELZ2 (Homo sapiens): relations recorded in MSigDB transcription factor motif sets

HELZ2 has its expression controlled by AHR; ELK1; ETS2; MTF1; MYB; RFX1; VDR; ZBTB18; ZIC1.